# meiotic gene conversion

Organism: Candida albicans SC5314
Source: Gene Ontology annotations
Aspect: biological process
Evidence codes: IEA electronic annotation

The cell cycle process in which genetic information is transferred from one helix to another. It often occurs in association with general genetic recombination events, and is believed to be a straightforward consequence of the mechanisms of general recombination and DNA repair. For example, meiosis might yield three copies of the maternal version of an allele and only one copy of the paternal allele, indicating that one of the two copies of the paternal allele has been changed to a copy of the maternal allele.

Genes annotated directly (1):
- DLH1 (recombinase): acts upstream of or within, IEA

Identifier: GO:0006311
Synonyms: gene conversion without reciprocal crossover
Parent terms: is a gene conversion; is a meiosis I cell cycle process
